Organism: Homo sapiens
Source: ChEA3 tissue library, urinary
Content: genes co-expressed with the factor in samples of this tissue

Co-expressed genes (300):
EPC1, RBM4B, HMBOX1, KAT6B, TNRC6C, IKZF4, MEIS2, R3HDM2, HOXA6, CNOT4, RBM25, HOXA3, TNRC6A, GPATCH8, ARID1A, RP11-3K24.1, RNF214, NOVA1, RP11-330M2.4, DNMT3A, PCDH17, MLLT10, ARID4A, EYA1, DCD,
RP13-93L13.2, TOP1, PLEKHO1, ROCK1, KMT2E, LRRTM2, AUTS2, RSBN1L, SRRM1, KHDRBS2, HOXB4, RSRC2, BRD4, GKAP1, PURG, RPL13AP3, RSPO1, TSC22D2, SBK1, TENT4B, RSF1, STAC3, HNRNPA1L3, CSNK2A3, PPP2R5E,
ETV1, TTC28, PAIP2, FOXP1, CRTC3, ZNF625, BMPER, NCOR1, EMSY, NCOR1P1, HOXC6, ARK2C, KMT5B, HOXB5, RNF44, RTF1, ARGLU1, ZNF423, NR2F2, FAM193A, CA7, SETD5, UPF2, EIF4ENIF1, SMCO4,
PIANP, TIAM2, CBFA2T3, RP11-24B13.2, CREBRF, CWF19L2, AC016739.2, HOXA5, PPP1R2P6, CREB1, ZNF14, FNBP4, C1QTNF3, CTD-2287O16.1, LUC7L2, SEPTIN7P6, PFN1P10, TMEM35A, MEF2C, VEZF1, REM2, KRT8P46, ATP6AP1L, SIAH1, PPP1R12A,
PLEKHG4B, GLUD2, ZNF827, YPEL1, COL9A1, HMGB3P20, SYT1, RBBP4P2, ACIN1, YLPM1, PCDH15, ATXN7L1, PTENP1, RP11-730G20.2, RPL37AP8, NOL4L, DCP1A, EBF1, RBBP6, RP11-425L10.1, GGNBP2, PABPN1, NUDT3, KDM6B, CHRNA7,
C1QTNF4, SLTM, RPL23AP58, SNRPFP1, LARP4P, MNT, USP49, HOXA2, TRA2A, HOXB6, MOSMO, SCAPER, PHACTR1, MT-ND6, RP11-112J1.3, ST13P10, DLG4, GLCCI1, GATAD2B, AC004019.10, UBE2L4, FAM27E2, PTMAP1, RPL10P3, NPIPP1,
RBM5, BRWD1P2, PHF21A, RPS6KA6, RP11-834C11.12, SNX20, RAB28P5, HEPACAM, HOXC10, AC114737.3, RPL7AP60, FLRT1, ATF7, LST1, TMEM229A, CREBBP, AP000568.2, PDXDC2P, HMGB1P24, FASLG, MAX, RP11-12A20.7, CH17-5A7.1, TOPORS, PTMAP2,
BTG1, PCF11, H3-5, PWWP2A, HOXB2, GPR173, NUTF2P6, BTF3P9, RRP7BP, MEIS1, YPEL3, NACA4P, SYNGAP1, SEPTIN7P2, UBE2R2, PRDM11, TSHZ1, HOXB7, TUBAP2, HOXC5, PLA2G7, MGAM2, FOXN3, MTCO1P24, TCF7L1,
HNRNPUP1, TNFSF13B, UPF3B, BCL7A, AKAP17BP, GPR162, RP11-254B13.4, RP11-380G5.3, PABPC1P4, CDH7, RFX2, CD40LG, AHCYP8, RAD9A, RP11-128B16.5, PNISR, CD300E, SLC12A5, FAM222B, NEDD8-MDP1, VSTM2A, ARID4B, RBMY2FP, RPRD2, AC104389.32,
RP11-480I12.2, RP11-106D4.3, CDK19, RP1-22N22.1, RP11-54I5.1, STRBP, AC026271.5, CTA-242H14.1, RSBN1, NPM1P43, GSTM5, MATN1, HSP90AB7P, YTHDC1, FBXO33, TRPM5, NNAT, AC079150.2, FRMD4A, CUX1, CNTFR, CTD-2179L22.1, METTL21EP, PABPC1L2A, TARM1,
RP11-264F23.1, PHF14, SIGLEC17P, RP11-1109M24.13, RP11-722G7.1, IRAK1BP1, RP11-574E24.3, SRGAP3, RP11-328C8.2, HNRNPA1P46, RP11-386M24.4, RP11-295H24.3, ACTG1P17, AIMP1P1, NPM1P49, HNRNPMP1, RBM8B, ADRB3, ADCY10P1, AC073065.3, H4C12, WASF4P, ELAVL4, SEPTIN6, HOXC9,
EIF4BP6, PHOX2A, EIF5P1, RP11-124D2.7, MTRNR2L10, CLUHP6, CDH12, POTEKP, HMGN2P40, NUCKS1P1, R3HDM2P2, RP11-229A12.2, HNRNPA1P18, RP11-23F23.3, POTEJ, PES1P2, BRD10, RP11-144C15.1, GABPB1, AL596220.1, GOLM2P1, TNRC6B, RP6-218J18.2, MTRNR2L13, TTC4P1

Transcription factor: TCF7L2 (transcription factor 7 like 2)
